Set: X-Linked Lymphoproliferative Disorder
Species: Homo sapiens
Database: Enrichr library DisGeNET
Set type: genes associated with a disease
Resource: https://www.disgenet.org

Genes (39):
- PTPN6 (protein tyrosine phosphatase non-receptor type 6)
- HPGDS (hematopoietic prostaglandin D synthase)
- SLAMF6 (SLAM family member 6)
- HLA-DQB1 (major histocompatibility complex, class II, DQ beta 1)
- PLCG1 (phospholipase C gamma 1)
- IL17A (interleukin 17A)
- FUT1 (fucosyltransferase 1 (H blood group))
- SLAMF1 (signaling lymphocytic activation molecule family member 1)
- IFNG (interferon gamma)
- CYBB (cytochrome b-245 beta chain)
- ITK (IL2 inducible T cell kinase)
- CD84 (CD84 molecule)
- INS (insulin)
- CD1D (CD1d molecule)
- RTEL1 (regulator of telomere elongation helicase 1)
- SERPINA4 (serpin family A member 4)
- APCS (amyloid P component, serum)
- XIAP (X-linked inhibitor of apoptosis)
- ICOS (inducible T cell costimulator)
- HPRT1 (hypoxanthine phosphoribosyltransferase 1)
- TRBV20OR9-2 (T cell receptor beta variable 20/OR9-2 (non-functional))
- CD27 (CD27 molecule)
- IL1RN (interleukin 1 receptor antagonist)
- RAB27A (RAB27A, member RAS oncogene family)
- IL7R (interleukin 7 receptor)
- NR0B2 (nuclear receptor subfamily 0 group B member 2)
- DOK1 (docking protein 1)
- CD2 (CD2 molecule)
- CCR4 (C-C motif chemokine receptor 4)
- PRF1 (perforin 1)
- SH2D1A (SH2 domain containing 1A)
- IL1A (interleukin 1 alpha)
- NCF1 (neutrophil cytosolic factor 1)
- PRKG1 (protein kinase cGMP-dependent 1)
- TENM1 (teneurin transmembrane protein 1)
- IL1B (interleukin 1 beta)
- CD244 (CD244 molecule)
- IL2RG (interleukin 2 receptor subunit gamma)
- IL10 (interleukin 10)
